Organism: Caenorhabditis elegans
Source: Gene Ontology annotations
Aspect: biological process
Evidence codes: IBA biological aspect of ancestor; IEA electronic annotation; ISS sequence or structural similarity

Genes annotated directly (4):
- gfm-1: involved in, ISS; IBA; IEA
- mrpl-44 (Large ribosomal subunit protein mL44): involved in, IBA
- tsfm-1: involved in, IBA
- tufm-2 (protein-synthesizing GTPase): involved in, IBA

GO term: mitochondrial translational elongation
The successive addition of amino acid residues to a nascent polypeptide chain during protein biosynthesis in a mitochondrion.
Identifier: GO:0070125
Synonyms: mitochondrial translation elongation
Parent terms: is a translational elongation; part of mitochondrial translation
